autosomal recessive pyridoxine-refractory sideroblastic anemia 3
Drosophila melanogaster, Alliance of Genome Resources disease annotations

A sideroblastic anemia that is characterized by homozygous or compound heterozygous mutation in the GLRX5 gene on chromosome 14q32.

Identifier: DOID:0080343
Synonyms: pyridoxine-refractory sideroblastic anemia 3; SIDBA3; sideroblastic anemia-3
Parent terms: is a autosomal recessive disease; is a sideroblastic anemia
Evidence codes: IEA electronic annotation

Associated genes (1):
- Grx5 (Glutaredoxin 5): implicated via orthology, IEA based on GLRX5 (Hsa)
